GO2000343 positive regulation of chemokine c x c motif ligand 2 production
Mus musculus, miEAA, miRWalk GO mature

microRNAs (4):
- mmu-miR-351-5p
- mmu-miR-298-5p
- mmu-mir-483
- mmu-miR-125b-5p
